OMIM Gene-Disease Associations
Organism: Homo sapiens
Source: Harmonizome
Disease- or phenotype-causing gene mutations for heritable human diseases or phenotypes curated from biomedical publications

## ?progesterone resistance
Genes: PGR

## inflammatory bowel disease 25, early onset, autosomal recessive
Genes: IL10RB

## restless legs syndrome, susceptibility to, 8
Genes: RLS8

## anterior segment anomalies with or without cataract
Genes: EYA1

## velocardiofacial syndrome
A chromosomal disease that has_material_basis_in deletion polymorphisms at chromosome location 22q11 and is characterized by variable developmental problems and schizoid features. (Human Disease Ontology, DOID_12583)
Genes: TBX1

## [blood group, auberger system]
Genes: BCAM

## mandibulofacial dysostosis, guion-almeida type
Genes: EFTUD2

## thyroid hormone metabolism, abnormal
Genes: SECISBP2

## persistent mullerian duct syndrome, type ii
Genes: AMHR2

## {diabetes mellitus, insulin-dependent}
Genes: HNF1A

## hypomagnesemia 3, renal
Genes: CLDN16

## neuropathy, distal hereditary motor, jerash type
Genes: HMNJ

## leydig cell hypoplasia with hypergonadotropic hypogonadism
Genes: LHCGR

## mental retardation, x-linked, syndromic 14
Genes: UPF3B

## {macular degeneration, age-related, 1}
Genes: HMCN1

## epidermolysis bullosa, pretibial
Genes: COL7A1

## peroxisome biogenesis disorder 11b
Genes: PEX13

## {systemic lupus erythematosus, susceptibility to, 1}
Genes: TLR5

## alpha-methylacetoacetic aciduria
OMIM mapping confirmed by DO. [SN]. (Human Disease Ontology, DOID_14723)
Genes: ACAT1

## ovarian dysgenesis 1
Genes: FSHR

## intestinal atresia, multiple
Genes: TTC7A

## glaucoma 1, open angle, m
Genes: GLC1M

## peroxisome biogenesis disorder 7b
Genes: PEX26

## non-hodgkin lymphoma, somatic
Genes: CASP10

## {alzheimer disease-15}
Genes: AD15

## {pancreatic cancer, susceptibility to, 4}
Genes: BRCA1

## {breast-ovarian cancer, familial, susceptibility to, 4}
Genes: RAD51D

## cardiomyopathy, familial hypertrophic, 2
Genes: TNNT2

## dehydrated hereditary stomatocytosis with or without pseudohyperkalemia and/or perinatal edema
Genes: PIEZO1

## ventricular tachycardia, catecholaminergic polymorphic, 4
Genes: CALM1

